Paronychia Inflammation
Homo sapiens, Enrichr library GeDiPNet 2023

Set type: genes associated with a disease
Resource: http://gedipnet.bicnirrh.res.in/

Genes (10):
SCN9A, LAMA3, KIF1A, LAMC2, SLC39A4, STAT3, WNK1, ADAM17, RETREG1, LAMB3
